Disease: mitochondrial DNA depletion syndrome 9
Species: Mus musculus
Database: Alliance of Genome Resources disease annotations
Description: A mitochondrial DNA depletion syndrome that is characterized by infantile onset of hypotonia, lactic acidosis, severe psychomotor retardation, progressive neurologic deterioration, and excretion of methylmalonic acid, and has material basis in autosomal recessive inheritance of homozygous or compound heterozygous mutation in the alpha subunit of the succinate-CoA ligase gene on chromosome 2p11.
Identifier: DOID:0080128
Synonyms: fatal infantile lactic acidosis; Mitochondrial DNA Depletion Syndrome 9 (Encephalomyopathic Type with Methylmalonic Aciduria); mitochondrial DNA depletion syndrome 9 (encephalomyopathic with methylmalonic aciduria); MTDPS9; SUCLG1-RELATED CONDITION
Parent terms: is a autosomal recessive disease; is a mitochondrial DNA depletion syndrome; is a lactic acidosis; is a Succinate-Coa Ligase Deficiency
Evidence codes: IEA electronic annotation

Associated genes (1):
- Suclg1 (succinate-CoA ligase, GDP-forming, alpha subunit): implicated via orthology, IEA based on SUCLG1 (Hsa)
